# liver and biliary system

Organism: Xenopus tropicalis
Source: Alliance of Genome Resources curated wild-type expression

Anatomical system comprising the liver, gall bladder, and associated ducts.

Genes expressed here (18):
- srd5a2 (steroid 5 alpha-reductase 2): (NF stage 41, RNA in situ) PMID:27373510
- nr1h5 (nuclear receptor subfamily 1, group H, member 5): (NF stage 35 and 36, RNA in situ) PMID:32894225
- hamp (hepcidin 1): (adult frog stage, RNA in situ) PMID:18817857
- onecut1 (one cut homeobox 1): (NF stage 42, RNA in situ) PMID:21215266; (NF stage 35 and 36, RNA in situ) PMID:19705447
- igfbp1 (insulin like growth factor binding protein 1): (NF stage 35 and 36, RNA in situ) PMID:25896207
- utp4 (UTP4 small subunit processome component): (NF stage 35 and 36 to 40, RNA in situ) PMID:27784267
- XB5836725 (uncharacterized XB5836725): (NF stage 46, RNA in situ) PMID:12591597; (NF stage 44, RNA in situ) PMID:12591597
- foxa1 (forkhead box A1): (NF stage 40, RNA in situ) PMID:12508233
- arc2 (amphibian RCA protein 2): (NF stage 1 to 66, RNA in situ) PMID:19319518
- fosl1 (FOS-like antigen 1): (NF stage 42, RNA in situ) PMID:31121318
- osr2 (odd-skipped related transcription factor 2): (NF stage 42, RNA in situ) PMID:22791896
- hhex (hematopoietically expressed homeobox): (NF stage 37 and 38, RNA in situ) PMID:30337486; (NF stage 35 and 36, RNA in situ) PMID:19705447; 1 more
- sox17a (SRY-box 17 alpha): (NF stage 42, RNA in situ) PMID:21215266; (NF stage 32, RNA in situ) PMID:12508233
- rgs3 (regulator of G-protein signaling 3): (NF stage 39, RNA in situ) PMID:22275214
- rpl35a (ribosomal protein L35a): (NF stage 35 and 36 to 40, RNA in situ) PMID:27784267
- itga8 (integrin subunit alpha 8): (NF stage 44, RNA in situ) PMID:20977901; (NF stage 45, RNA in situ) PMID:20977901
- srd5a1 (steroid-5-alpha-reductase, alpha polypeptide 1 (3-oxo-5 alpha-steroid delta 4-dehydrogenase alpha 1)): (NF stage 46, RNA in situ) PMID:27373510
- hamp2 (hepcidin antimicrobial peptide 2): (adult frog stage, RNA in situ) PMID:18817857

Identifier: XAO:0000132
Parent terms: is a anatomical system; part of alimentary system
